Organism: Rattus norvegicus
Source: Rat Genome Database disease ontology annotations
Evidence codes: ISO sequence orthology

Genes annotated directly (1):
- Mlh3 (mutL homolog 3): ISO from CTD; ISO from ClinVar PMID:11586295 | susceptibility, ISO from OMIM

Disease: hereditary nonpolyposis colorectal cancer type 7
A Lynch syndrome that has material basis in mutation in the MLH3 gene on chromosome 14q24.3.
Identifier: DOID:0070276
Synonyms: hereditary nonpolyposis colorectal cancer-7; HNPCC7; MLH3-related Lynch syndrome
Parent terms: is a Lynch syndrome
